Set: GOMF_RNA_POLYMERASE_II_CTD_HEPTAPEPTIDE_REPEAT_KINASE_ACTIVITY
Species: Homo sapiens
Database: MSigDB 2026.2.Hs, GO molecular function
Description: RNA polymerase II CTD heptapeptide repeat kinase activity
Exact source: GO:0008353

Members (12):
CDK1, CDK8, BRD4, CDK7, CDK12, CDK9, CDK11B, CDK11A, MAPK1, CDK13, CCNK, DYRK1A
